GO term: microtubule polymerization
Species: Dictyostelium discoideum
Database: Gene Ontology annotations
Description: The addition of tubulin heterodimers to one or both ends of a microtubule.
Identifier: GO:0046785
Synonyms: microtubule assembly
Parent terms: is a microtubule polymerization or depolymerization; is a protein polymerization; is a supramolecular fiber organization
Child terms with annotated genes: microtubule nucleation (6)
Aspect: biological process
Evidence codes: IBA biological aspect of ancestor; IEA electronic annotation; IMP mutant phenotype

Genes annotated directly (2):
- DDB_G0276805 (hypothetical protein): involved in, IEA; IBA
- mtaA (XMAP215 family protein): acts upstream of or within, IMP PMID:14517319 | involved in, IEA; IBA

Further genes annotated to more specific terms (6):
spc98, tubC, cenB, spc97, nudE, DDB_G0285313
